Organism: Nakaseomyces glabratus CBS 138
Source: Candida Genome Database phenotype annotations

Genes whose perturbation gives this phenotype (1):
- ERG6 (sterol 24-C-methyltransferase): null, haploid, classical genetics PMID:39452621

Phenotype: resistance to chemicals: decreased (rhodamine 6G)
Parent terms: is a resistance to chemicals: decreased
